Organism: Homo sapiens
Source: miEAA, NPInter mature

microRNAs (48):
hsa-miR-1298-5p, hsa-miR-130a-3p, hsa-miR-130b-3p, hsa-miR-135b-5p, hsa-miR-140-3p, hsa-miR-146a-3p, hsa-miR-146b-5p, hsa-miR-152-3p, hsa-miR-185-3p, hsa-miR-190a-5p, hsa-miR-190b-5p, hsa-miR-216a-3p, hsa-miR-22-3p, hsa-miR-223-3p, hsa-miR-27b-3p, hsa-miR-28-3p, hsa-miR-301a-3p, hsa-miR-301b-3p, hsa-miR-3139, hsa-miR-320a-3p, hsa-miR-320b, hsa-miR-320c, hsa-miR-320d, hsa-miR-326, hsa-miR-330-3p,
hsa-miR-338-3p, hsa-miR-342-3p, hsa-miR-361-3p, hsa-miR-3666, hsa-miR-3681-3p, hsa-miR-375-3p, hsa-miR-378c, hsa-miR-409-5p, hsa-miR-425-5p, hsa-miR-4295, hsa-miR-4306, hsa-miR-4429, hsa-miR-4500, hsa-miR-452-3p, hsa-miR-454-3p, hsa-miR-4644, hsa-miR-4770, hsa-miR-490-3p, hsa-miR-495-3p, hsa-miR-5688, hsa-miR-6835-3p, hsa-miR-7153-5p, hsa-miR-9-5p

microRNA set: NUP88
